ZNF730 (zinc finger protein 730)
Homo sapiens, ChEA3 tissue library, other lower GI

Content: genes co-expressed with the factor in samples of this tissue

Co-expressed genes (300):
ZNF732, NUDT21, USP1, C18orf54, MSANTD3-TMEFF1, U2SURP, TTK, ZNF354C, NUCKS1, PLK4, NUF2, ZNF300, RP11-611L7.2, CENPI, PSIP1, NHS, SLC22A16, CCNE2, ZNF781, DSCC1, RFC3, HECTD2, NAP1L1, RP11-478C6.6, RBBP4,
SET, IFT80, SUV39H2, FANCL, KIAA1586, SRSF10, XPO1, HDAC2, AC008914.1, CNOT7, MIS18BP1, EFCAB7, FANCB, EPM2AIP1, CEP85L, PHF6, NFYB, NAP1L3, G2E3, ZDHHC17, TIA1, POLE2, CTD-2561J22.2, ZNF214, ADAMTS20,
KIF14, ZNF887P, DEK, THOC1, CCDC14, ZNF117, ZNF849P, FBXL21P, RP11-210N13.1, UBE2FP3, SNX6P1, BCLAF1, ZNF726, DEPDC1, MTPN, RANP4, SYCP2, RP11-724O16.1, SLC25A36, CNTNAP3P1, KIF20B, FIGNL1, ZNF367, CPSF6, SFPQ,
HLTF, CIP2A, MYBL1, MZT1, KIF11, SMARCAD1, SMC4, MTX3, BNIP3P17, CASD1, PARPBP, TIGD7, CTD-2623N2.3, DCAF17, HMGB1, ST6GAL2, ZNF92, SLC25A40, B3GALNT1, DNA2, PABPC4L, ZNF682, CUL5, RAD51AP1, CENPH,
TCERG1, TMEFF1, ANP32E, CRISPLD1, TAS2R10, FBXO5, GOPC, RFX3, ZNF680, DPY19L1, ZNF572, FGFR1OP2, DCAF16, E2F7, CCNA2, GPM6B, HNRNPH1, HMGN1, SLC16A9, CENPE, KBTBD7, ZNF180, GXYLT1, PMS1, GEN1,
CGGBP1, NAA16, TAS2R20, RBM26, C1GALT1P1, RP11-678L1.1, CYYR1, LIN9, PPP4R4, QKI, MYEF2, AC073415.2, FAM13B, TAF1A, ZRANB2, TTC14, FAM76B, MMP16, ELMOD2, TRIM60P18, BRIP1, ZFP1, YWHAZP4, ATG4C, BBS10,
CDK1, ZNF878, ZFP69B, ZNF833P, EIF3EP1, CCP110, TMEM123, VN1R108P, EDNRA, PRPF40A, MBLAC2, C4orf46, SYNCRIP, FAM111B, ZNF107, GASK1B, ZNF334, RP11-458F8.1, ZNF711, FOXD4L5, TMEM263, ZFP2, RCBTB2, LSAMP, HFM1,
ZBTB26, AP1S2, FUBP1, SLC39A10, RDX, SNRNP48, GNPDA2, MSTN, VN1R81P, RP11-258C19.4, DNAJC10, BMI1, INTS2, ZGRF1, TMPO, GOLGA8CP, RP3-468K18.6, RP11-390G14.1, GTF2A1, SIKE1, SEPTIN14, ETAA1, KRR1, ERGIC2, POT1,
DCUN1D4, PABPC1P7, IMPACT, RP11-562I5.1, TRUB1, PTGES3P2, ZBED8, RP11-255H23.5, AADACL3, NIPSNAP3B, NXT2, LZTFL1, MRE11, POLI, CCDC82, DPY19L2P1, ZNF84, OXR1, SRSF1, RP11-379B18.1, HAUS6, BORA, ZNF326, KNL1, SMARCA1,
TAF5, APPL1, RP11-562I5.2, NHLRC3, SLC22A15, CTDSPL2, ZNF770, RP11-386M24.1, SMIM13, ZNF184, RP11-478C6.5, ZNF624, NEDD1, ZMYM1, ZNF260, SNAP91, PTAR1, NOXRED1, TMEM170B, SCRN3, RUMY3, GPR180, ELOVL4, SMC6, WDHD1,
TOP2B, PURG, RP3-382I10.7, RP11-686D22.3, ERVFRD-3, GAS2, CEP78, CMTR2, CCNJ, PRIMPOL, NDUFAF4P3, ZNF491, SMIM17, COPS2, DPY19L2, MIB1, NUDT10, PMP2, RBAK, PTBP2, SOCS4, EIF4E, TSLIG3B, ZBTB33, MTBP,
ZNF729, SPIN3, RP11-382D8.3, RP13-210D15.8, CENPK, SMAD5, DTL, ATRX, SEPTIN7, CARF, ZNF658, GLMN, CBFB, CATSPERE, PPM1L, RUMY4, TFAM, SETP12, ADAM22, HAT1, OSTCP1, TIMM9P2, RP11-517P14.7, SPATA2P1, INTS6L
